GO term: molybdenum cofactor sulfurtransferase activity
Species: Macaca mulatta
Database: Gene Ontology annotations
Description: Catalysis of the reaction: AH2 + L-cysteine + Mo-molybdopterin = A + H2O + L-alanine + thio-Mo-molybdopterin.
Identifier: GO:0008265
Synonyms: Mo-molybdopterin cofactor sulfurase activity; Mo-molybdopterin cofactor sulphurase activity; molybdopterin cofactor sulfurase activity; molybdopterin synthase sulfurylase activity
Parent terms: is a sulfurtransferase activity
Aspect: molecular function
Evidence codes: IBA biological aspect of ancestor; IEA electronic annotation

Genes annotated directly (1):
- MOCOS (molybdenum cofactor sulfurase): enables, IBA; IEA
